# miRNA-mediated post-transcriptional gene silencing (part 1 of 4)

Organism: Homo sapiens
Source: Gene Ontology annotations
Aspect: biological process
Evidence codes: HDA high-throughput direct assay; IBA biological aspect of ancestor; IDA direct assay; IEA electronic annotation; IGI genetic interaction; IMP mutant phenotype; ISS sequence or structural similarity; NAS non-traceable author statement; TAS traceable author statement

A post-transcriptional gene silencing pathway in which regulatory microRNAs (miRNAs) elicit silencing of specific target genes. miRNAs are endogenous 21-24 nucleotide small RNAs processed from stem-loop RNA precursors (pre-miRNAs). Once incorporated into a RNA-induced silencing complex (RISC), miRNAs can downregulate protein production by either of two posttranscriptional mechanisms: endonucleolytic cleavage of the RNA (often mRNA) or mRNA translational repression, usually accompanied by poly-A tail shortening and subsequent degradation of the mRNA. miRNAs are present in all the animals and in plants, whereas siRNAs are present in lower animals and in plants.

Genes annotated directly (286):
- AJUBA: acts upstream of or within, IMP PMID:20616046
- CNOT1: involved in, IDA PMID:23172285; IDA PMID:24768540
- DHX9: involved in, IMP PMID:17531811
- EIF6: involved in, IMP PMID:17507929
- LIMD1: acts upstream of or within, IMP PMID:20616046
- MIR1-1: involved in, IDA (has input IRX5) PMID:17397913; IDA (has input GJA1; has input KCNJ2) PMID:17401374; IDA (has input PPP2R5A) PMID:19131648; IDA (has input MEF2A) PMID:19188439; 21 more
- MIR101-1: involved in, IDA (has input MCL1) PMID:20829195; IDA (has input CDH5; part of negative regulation of cell adhesion molecule production; occurs in brain microvascular endothelial cell) PMID:23554480; IDA (causally upstream of negative regulation of amyloid precursor protein catabolic process; has input RANBP9; occurs in hippocampal neuron) PMID:24592211; IDA (has input CUL3; occurs in endothelial cell of umbilical vein; part of cellular response to hypoxia; negatively regulates protein ubiquitination) PMID:24844779; 8 more
- MIR103A1: involved in, IDA (has input FBXW11) PMID:15131085; IDA (has input CAV1) PMID:21654750; IDA (has input CYP2C9; occurs in hepatocyte; has input CYP2C19; occurs in hepatocyte) PMID:22723340; IDA (has input AGO1) PMID:23426184; 7 more
- MIR105-1: involved in, IDA (has input TLR2; occurs in gingival epithelial cell) PMID:19509287; IDA (has input MXI1) PMID:23874542; IDA (has input TJP1) PMID:24735924; IDA (has input NPPA; occurs in cardiac muscle cell) PMID:27185878; 1 more
- MIR106A: involved in, HDA (has input VEGFA; part of negative regulation of vascular endothelial growth factor production) PMID:18320040; IDA (has input IL10; occurs in B cell; causally upstream of negative regulation of interleukin-10 production; part of negative regulation of interleukin-10 production; has input IL10) PMID:19307576; IDA (has input CDKN1A) PMID:20190813; IEA
- MIR106B: involved in, IDA (has input VEGFA) PMID:17205120; IDA (has input KAT2B) PMID:18728182; IDA (has input CDKN1A) PMID:20190813; IDA (has input NBEA; has input EPHA4; has input NEUROG1; has input CRIM1; has input NTN4) PMID:21067317; 5 more
- MIR107: involved in, IDA (has input BACE1) PMID:18234899; HDA (has input VEGFA; part of negative regulation of vascular endothelial growth factor production) PMID:18320040; IDA (has input GRN; has input BACE1) PMID:20489155; IDA (has input CYP2C9; occurs in hepatocyte; has input CYP2C19; occurs in hepatocyte) PMID:22723340; 4 more
- MIR10A: involved in, IDA (has input FLT1; occurs in endothelial cell of umbilical vein; negatively regulates vascular endothelial cell proliferation; has input HOXD10; occurs in endothelial cell of umbilical vein) PMID:22955733; IDA (has input EPHA4; part of negative regulation of cell adhesion; part of positive regulation of cell migration) PMID:22996586; IDA (has input GATA6; negatively regulates cardiac muscle myoblast proliferation) PMID:25068583; IEA
- MIR10B: involved in, IDA (has input FLT1; occurs in endothelial cell of umbilical vein; negatively regulates vascular endothelial cell proliferation; has input HOXD10; occurs in endothelial cell of umbilical vein) PMID:22955733; IDA (has input BDNF; occurs in retinal pigment epithelial cell) PMID:24804980; IDA (has input BDNF; occurs in kidney cell; occurs in embryo) PMID:24804980; IGI with RNAcentral:URS00001DC04F_9606 (has input BDNF; occurs in retinal pigment epithelial cell; has input BDNF; occurs in kidney cell; occurs in embryo) PMID:24804980; 2 more
- MIR1181: involved in, IDA (has input SOX2; has input STAT3) PMID:25444909
- MIR1207 (microRNA 1207): involved in, IDA (has input HBEGF; occurs in podocyte) PMID:22319602; IEA
- MIR1224: involved in, IDA (has input EPN2; occurs in endothelial cell of umbilical vein; positively regulates sprouting angiogenesis) PMID:28717225; IEA
- MIR1246: involved in, IDA (has input PRKAR1A; occurs in mesenchymal stem cell) PMID:28159925; IDA (has input PPP2CB; occurs in mesenchymal stem cell; causally upstream of positive regulation of tumor necrosis factor-mediated signaling pathway) PMID:28159925
- MIR125A: involved in, HDA (has input VEGFA; part of negative regulation of vascular endothelial growth factor production) PMID:18320040; IDA (has input CDKN1A) PMID:20190813; IDA (has input IFNG; occurs in peripheral blood mononuclear cell) PMID:24759737; IDA (has input IL6R; negatively regulates glomerular mesangial cell proliferation) PMID:26563755; 4 more
- MIR125B1: involved in, IDA (has input VDR) PMID:19437538; IMP (has input CDKN2A; part of cellular response to interleukin-6; occurs in astrocyte) PMID:20347935; IDA (has input TNF; part of negative regulation of tumor necrosis factor production) PMID:26435691; IDA (has input IL6R) PMID:26455324; 4 more
- MIR126: involved in, IGI with RNAcentral:URS00001F1DA8_9606 (has input PIK3R2) PMID:23437250; IMP (causally upstream of negative regulation of cell migration; causally upstream of negative regulation of proteolysis; has input MMP7; occurs in epidermal melanocyte) PMID:23437250; IMP (causally upstream of negative regulation of cell migration; causally upstream of negative regulation of proteolysis; has input ADAM9; occurs in epidermal melanocyte) PMID:23437250; IDA (has input THBS1; occurs in endothelial cell of umbilical vein; positively regulates sprouting angiogenesis) PMID:28124060; 6 more
- MIR1260B: involved in, IMP (has input SMAD4; has input DKK2; part of positive regulation of canonical Wnt signaling pathway; has input SFRP1; part of positive regulation of canonical Wnt signaling pathway) PMID:23591200
- MIR127: involved in, IDA (causally upstream of regulation of glucosylceramide catabolic process; has input SCARB2; occurs in fibroblast) PMID:25584808; IEA
- MIR1277: involved in, IDA (has input LPL) PMID:26820803
- MIR128-1: involved in, IDA (has input EPHB1) PMID:23835497; IDA (has input ABCA1; causally upstream of negative regulation of cholesterol efflux; occurs in liver; occurs in epithelial cell) PMID:23990020; IDA (has input RXRA; occurs in epithelial cell; occurs in liver; part of negative regulation of transcription by RNA polymerase II; causally upstream of negative regulation of cholesterol efflux) PMID:23990020; IDA (has input ABCG1; occurs in epithelial cell; occurs in liver; causally upstream of negative regulation of cholesterol efflux) PMID:23990020; 3 more
- MIR129-1: involved in, IDA (has input FMR1) PMID:23390134; IDA (has input ABCC5; part of negative regulation of xenobiotic detoxification by transmembrane export across the plasma membrane) PMID:25344911; IDA (has input ABCB1; part of negative regulation of xenobiotic detoxification by transmembrane export across the plasma membrane) PMID:25344911; IDA (has input ABCG1; part of negative regulation of xenobiotic detoxification by transmembrane export across the plasma membrane) PMID:25344911; 4 more
- MIR1298: involved in, IDA (has input GJA1; occurs in vascular associated smooth muscle cell; part of negative regulation of cell adhesion molecule production) PMID:26025955
- MIR130A: involved in, IDA (has input NEUROD1; has input MECP2; has input NBEA; has input NPTX1; has input NRP1) PMID:21067317; IDA (has input TGFB1) PMID:24801815; IDA (has input IL18) PMID:24801815; IDA (has input PPARG; occurs in pulmonary artery endothelial cell; positively regulates vascular endothelial cell proliferation; has input PPARG; occurs in smooth muscle cell of the pulmonary artery) PMID:24960162; 7 more
- MIR130B (microRNA 130b): involved in, IDA (has input ITGB1) PMID:24498407; IDA (has input CYP2C9; causally upstream of negative regulation of cellular response to drug) PMID:25802328; IDA (has input LDLR; has input ABCA1) PMID:26501192; IDA (has input WNT5A; occurs in macrophage; part of negative regulation of macrophage derived foam cell differentiation; has input WNT5A; occurs in macrophage) PMID:31512787
- MIR132 (microRNA 132): involved in, IDA (has input SIRT1; occurs in endothelial cell of umbilical vein) PMID:24924687; IMP (has input RASA1; occurs in pericyte) PMID:21868695; IDA (has input FLT1; occurs in blood vessel endothelial cell; has input VCAM1; occurs in blood vessel endothelial cell; has input ESM1) PMID:25217442; IDA (has input GAB1; occurs in endothelial cell of umbilical vein) PMID:25217442; 3 more
- MIR133A1: involved in, IDA (has input CAV1) PMID:21109942; IDA (has input PPP2CB; has input PPP2CA) PMID:22163007; IDA (has input EGFR; occurs in mesenchymal stem cell; part of positive regulation of cardiocyte differentiation) PMID:23069713; IMP (has input KCNQ1; part of cellular response to glucose stimulus; occurs in cardioblast) PMID:23157812; 5 more
- MIR133B: involved in, IDA (has input FSCN1) PMID:21351259; IDA (has input MMP9) PMID:24714873; IDA (has input FGFR1; occurs in endothelial cell of umbilical vein) PMID:26790441; IDA (has input ABCC1; causally upstream of negative regulation of xenobiotic detoxification by transmembrane export across the plasma membrane) PMID:28881788; 1 more
- MIR134: involved in, HDA (has input VEGFA; part of negative regulation of vascular endothelial growth factor production) PMID:18320040; IDA (has input KCNH2) PMID:27558843; IEA
- MIR135A1: involved in, IDA (has input BACE1; occurs in neuroblast (sensu Vertebrata)) PMID:25152461; IDA (has input HNRNPA1) PMID:29331391; IDA (has input IL17A; part of negative regulation of interleukin-17A production; part of negative regulation of inflammatory response) PMID:29734196; IEA
- MIR135B: involved in, IDA (has input PPP2R5C) PMID:23594704; IDA (has input FOXN3) PMID:26184978; IEA
- MIR136: involved in, IDA (has input SMAD3) PMID:25198664; IDA (has input SMAD2) PMID:25198664; IDA (has input IL6; has input RGS16; has input ADIPOR2; has input E2F1; has input MINK1) PMID:26450567; IDA (has input IL17A; part of negative regulation of interleukin-17 production) PMID:30233690; 1 more
- MIR137: involved in, IDA (has input NEUROD1; has input NBEA; has input NRP1; has input PTN) PMID:21067317; IDA (has input KDM1A; negatively regulates neuroblast proliferation) PMID:23400681; IDA (has input EPHA7; occurs in endothelial cell of umbilical vein) PMID:24927112; IDA (has input NUCKS1) PMID:26989074; 3 more
- MIR138-1: involved in, IDA (has input RHOC; negatively regulates cell migration; has input RHOC; negatively regulates stress fiber assembly) PMID:20232393; IDA (has input GNAI2; negatively regulates cell population proliferation) PMID:21079996; IDA (has input FLOT1; part of negative regulation of canonical NF-kappaB signal transduction; has input FLOT2; part of negative regulation of canonical NF-kappaB signal transduction; has input CAV1) PMID:23319823; IDA (has input TWIST2; negatively regulates cell migration) PMID:24171926; 5 more
- MIR139: involved in, IDA (has input GJA1) PMID:31567382
- MIR140: involved in, HDA (has input VEGFA; part of negative regulation of vascular endothelial growth factor production) PMID:18320040; IDA (has input FGF9; occurs in liver) PMID:23401231; IDA (has input TGFBR1; occurs in liver; part of negative regulation of transforming growth factor beta receptor signaling pathway) PMID:23401231; IDA (has input ADAM10) PMID:24530397; 10 more
- MIR141: involved in, IDA (has input CLOCK) PMID:15131085; IMP (has input CLOCK) PMID:16762633; IDA (has input PPARA) PMID:22479552; IDA (has input POT1) PMID:23874542; 3 more
- MIR142: involved in, IDA (has input CLDN1; causally upstream of negative regulation of bicellular tight junction assembly) PMID:27277258; IDA (has input IL1A; occurs in keratinocyte; causally upstream of negative regulation of interleukin-1 alpha production; part of negative regulation of inflammatory response) PMID:22870299; IEA
- MIR143: involved in, IDA (has input KRAS) PMID:23128394; IDA (has input CD44) PMID:23128394; IDA (has input KLF5) PMID:23128394; IDA (has input HK2) PMID:25801897; 2 more
- MIR144: involved in, IDA (has input ABCA1; occurs in macrophage; has input ABCA1; occurs in hepatocyte; has input ABCA1) PMID:23519695; IDA (has input ABCA1) PMID:24733347; IDA (has input ZEB2; causally upstream of negative regulation of epithelial to mesenchymal transition) PMID:27785072; IDA (has input ZEB1; causally upstream of negative regulation of epithelial to mesenchymal transition) PMID:27785072; 3 more
- MIR145: involved in, IDA (has input PARP8) PMID:15131085; IDA (has input POU5F1; occurs in embryonic stem cell; part of negative regulation of somatic stem cell division; has input SOX2; occurs in embryonic stem cell) PMID:19409607; IDA (has input PPP3CA; has input CLINT1; has input CBFB) PMID:19915607; IDA (has input BNIP3) PMID:20332243; 16 more
- MIR146A: involved in, IDA (has input IRAK1; part of cellular response to lipopolysaccharide; regulates toll-like receptor signaling pathway; has input TRAF6; part of cellular response to lipopolysaccharide) PMID:16885212; IMP (has input CFH; occurs in neural cell; part of cellular response to hypoxia) PMID:18801740; IDA (has input STAT1; part of innate immune response) PMID:19333922; IDA (has input IRF5; part of innate immune response) PMID:19333922; 14 more
- MIR146B: involved in, IDA (has input IL17A; part of negative regulation of interleukin-17 production) PMID:30362152; IEA
- MIR147A: involved in, HDA (has input VEGFA; part of negative regulation of vascular endothelial growth factor production) PMID:18320040; IDA (part of negative regulation of amyloid precursor protein biosynthetic process; has input APP) PMID:21982160; IEA
- MIR148A: involved in, IDA (has input DNMT1) PMID:20483747; IDA (has input ABCA1) PMID:26437365; IDA (has input LDLR; occurs in hepatocyte) PMID:26437365; IDA (has input LDLR; has input ABCA1) PMID:26501192; 2 more
- MIR148B: involved in, IDA (has input ITGA5) PMID:23233531; IDA (has input CSF1) PMID:23233531; IDA (has input PRNP) PMID:30451334; IDA (has input MCL1) PMID:20829195; 1 more
- MIR149: involved in, IGI with RNAcentral:URS000042C6A6_9606 (has input IL6; has input IL1B; has input TNF; occurs in chondrocyte) PMID:23595570; IGI with TNF (has input MMP9; has input NOS2; has input IL6) PMID:24299952; IDA (has input FGFR1; occurs in endothelial cell of umbilical vein) PMID:24463821; IDA (has input GPC1; occurs in endothelial cell of umbilical vein) PMID:24463821; 7 more
- MIR150: involved in, IDA (has input MYB) PMID:18667440; IDA (has input ZEB1; positively regulates endothelial cell differentiation) PMID:23765923; IEA
- MIR152: involved in, IDA (has input ADAM17; occurs in endothelial cell of umbilical vein; causally upstream of negative regulation of extracellular matrix disassembly) PMID:24813629; IDA (has input FGF2; part of negative regulation of fibroblast growth factor production) PMID:25190353; IDA (has input FGF2) PMID:28258379; IDA (has input CD151) PMID:28258379; 2 more
- MIR153-1: involved in, IDA (has input MCL1) PMID:20829195; IDA (part of negative regulation of amyloid precursor protein biosynthetic process; has input APP) PMID:21982160; IDA (has input APP; occurs in brain) PMID:22733824; IDA (has input APLP2; occurs in brain) PMID:22733824; 1 more
- MIR154: involved in, IDA (has input TLR2) PMID:24242044; IEA
- MIR155: involved in, IDA (has input TAB2; occurs in immature conventional dendritic cell) PMID:22815348; IDA (has input NR1H3) PMID:27746237; IEA
- MIR15A: involved in, IDA (has input BCL2L1; positively regulates cysteine-type endopeptidase activity) PMID:23353574; IDA (has input DMTF1) PMID:15131085; IDA (has input BCL2; regulates intrinsic apoptotic signaling pathway) PMID:16166262; HDA (has input VEGFA; part of negative regulation of vascular endothelial growth factor production) PMID:18320040; 15 more
- MIR15B (microRNA 15b): involved in, HDA (has input VEGFA; part of negative regulation of vascular endothelial growth factor production) PMID:18320040; IDA (has input BCL2) PMID:18449891; IDA (has input CCNE1) PMID:21454377; IDA (has input CHUK; part of negative regulation of canonical NF-kappaB signal transduction; has input TAB3; part of negative regulation of canonical NF-kappaB signal transduction) PMID:23487264; 11 more
- MIR16-1: involved in, IDA (has input TPPP3) PMID:15131085; IDA (has input BCL2; regulates intrinsic apoptotic signaling pathway) PMID:16166262; HDA (has input VEGFA; part of negative regulation of vascular endothelial growth factor production) PMID:18320040; IDA (has input BCL2) PMID:18449891; 17 more
- MIR17: involved in, HDA (has input VEGFA; part of negative regulation of vascular endothelial growth factor production) PMID:18320040; IDA (has input CDKN1A) PMID:20190813; IDA (has input JAK1; negatively regulates sprouting angiogenesis) PMID:20299512; IDA (has input NEUROD1; has input NBEA; has input NPTX1; has input EPHA4; has input NEUROG1) PMID:21067317; 15 more
- MIR17HG: involved in, IDA (has input GJA1; occurs in heart) PMID:23271053; IDA (has input PTEN; occurs in heart) PMID:23271053; IEA
- MIR181A2: involved in, IDA (has input KAT2B) PMID:18728182; IDA (has input REN; has input AIFM1) PMID:22042811; IDA (has input DDX3X) PMID:22492871; IDA (has input PGR) PMID:22492871; 7 more
- MIR181B1: involved in, IDA (has input KAT2B) PMID:18728182; IDA (has input GRIA2) PMID:18184693; IDA (has input VSNL1) PMID:18184693; IMP (has input DUSP10) PMID:23993976; 4 more
- MIR181C: involved in, IDA (has input IL7; part of negative regulation of interleukin-7 production; causally upstream of negative regulation of interleukin-7 production; occurs in peripheral blood mononuclear cell) PMID:25962782; IDA (has input SPP1; occurs in synovial cell; has input MMP13; occurs in synovial cell) PMID:28379604; IDA (has input IL1A; part of negative regulation of interleukin-1 alpha production) PMID:31172560; IEA
- MIR181D: involved in, IMP (has input DUSP10) PMID:23993976; IDA (has input IL1B; part of negative regulation of interleukin-1 beta production) PMID:28389653; IDA (has input CCR1) PMID:28389653
- MIR182: involved in, IDA (has input MITF; positively regulates cell migration; has input FOXO3; positively regulates cell migration) PMID:19188590; IDA (has input SMAD4; has input RECK) PMID:23226455; IDA (has input HDAC9; occurs in macrophage; causally upstream of epigenetic regulation of gene expression) PMID:28855441; IEA
- MIR183: involved in, IDA (has input KIF2A; occurs in trabecular meshwork cell; has input KIF2A; occurs in fibroblast of dermis) PMID:19940135; IDA (has input ITGB1; occurs in trabecular meshwork cell; has input ITGB1; occurs in fibroblast of dermis) PMID:19940135; IDA (has input SMAD4; part of positive regulation of canonical Wnt signaling pathway; has input DKK3; part of positive regulation of canonical Wnt signaling pathway) PMID:23538390; IDA (has input TYROBP; occurs in natural killer cell; part of transforming growth factor beta receptor signaling pathway) PMID:24586048; 6 more
- MIR185: involved in, IGI with RNAcentral:URS00004176D4_9606 (has input SREBF2; occurs in hepatocyte) PMID:24296663; IDA (has input P2RY6; occurs in aortic smooth muscle cell; negatively regulates ERK1 and ERK2 cascade; has input P2RY6; occurs in aortic smooth muscle cell) PMID:28277742; IGI with RNAcentral:URS00002367FA_9606 (has input SREBF2; occurs in hepatocyte) PMID:24296663; IDA (has input EPHB2; causally upstream of negative regulation of B cell proliferation; causally upstream of negative regulation of B cell activation; occurs in B cell) PMID:24803541; 5 more
- MIR186: involved in, IDA (has input NCSTN; causally upstream of negative regulation of amyloid-beta formation) PMID:25100943; IDA (has input ABCB1; causally upstream of negative regulation of transporter activity; causally upstream of negative regulation of xenobiotic detoxification by transmembrane export across the plasma membrane) PMID:26626440; IDA (has input MAPT; causally upstream of positive regulation of intrinsic apoptotic signaling pathway by p53 class mediator) PMID:27714074; IEA
- MIR187: involved in, IDA (has input TNF; occurs in monocyte; part of cellular response to lipopolysaccharide; has input NFKBIZ; occurs in monocyte) PMID:23071313; IEA
- MIR188: involved in, IDA (has input PRNP) PMID:30451334; IEA
- MIR18A: involved in, IDA (has input SMAD4) PMID:20940405; IDA (has input NBEA; has input CRIM1) PMID:21067317; IDA (has input SMAD4) PMID:21145484; IDA (has input SMAD2) PMID:21145484; 2 more
- MIR18B: involved in, IDA (has input FOXN1; regulates epithelial cell differentiation) PMID:24383669; IEA
- MIR1908: involved in, IDA (has input APOE) PMID:23142051; IDA (has input DNAJA4) PMID:23142051; IDA (has input APOE; occurs in monocyte) PMID:29635818
- MIR191: involved in, IDA (has input BDNF; occurs in retinal pigment epithelial cell) PMID:24804980; IDA (has input PCSK9; occurs in hepatocyte) PMID:29230236; IEA
- MIR192: involved in, IDA (has input SCN5A; occurs in cardiac atrium; causally upstream of negative regulation of sodium ion transmembrane transport) PMID:26209011; IDA (has input DHFR; has input ITGAV; has input ITGB3; has input ITGB1; has input CD47) PMID:26506238; IDA (has input IL21; part of negative regulation of interleukin-21 production; occurs in T-helper 2 cell) PMID:28798470; IEA
- MIR193A: involved in, IDA (has input MCL1) PMID:20829195; IDA (part of DNA damage response; has input PSEN1; occurs in urinary bladder) PMID:25542424; IDA (has input HMGB1; occurs in embryonic blood vessel endothelial progenitor cell; negatively regulates vascular endothelial cell proliferation; has input HMGB1; occurs in embryonic blood vessel endothelial progenitor cell) PMID:28276476; IDA (has input HYOU1; occurs in embryonic blood vessel endothelial progenitor cell) PMID:28276476; 2 more
- MIR193B: involved in, IDA (has input APP) PMID:25119742; IDA (has input PRNP) PMID:30451334; IEA
- MIR194-1: involved in, IDA (has input IL10; part of negative regulation of interleukin-10 production; causally upstream of negative regulation of interleukin-10 production; occurs in B cell) PMID:26147452; IEA
- MIR195: involved in, HDA (has input VEGFA; part of negative regulation of vascular endothelial growth factor production) PMID:18320040; IDA (has input CHUK; part of negative regulation of canonical NF-kappaB signal transduction; has input TAB3; part of negative regulation of canonical NF-kappaB signal transduction) PMID:23487264; IDA (has input CX3CL1; occurs in stromal cell of endometrium; positively regulates apoptotic process; has input CX3CL1; occurs in stromal cell of endometrium) PMID:24294368; IDA (has input INSR; part of negative regulation of insulin receptor signaling pathway; occurs in liver) PMID:25240198; 7 more
- MIR196A1: involved in, IDA (has input ANXA1; occurs in endothelial cell of umbilical vein; negatively regulates cell migration involved in sprouting angiogenesis) PMID:22773844; IEA
- MIR197: involved in, IDA (has input IL18; part of negative regulation of interleukin-18 production; causally upstream of negative regulation of interleukin-18 production; occurs in monocyte) PMID:23710316
- MIR199A1: involved in, IMP (has input DNAJA4) PMID:23142051; IDA (has input HGF; part of negative regulation of hepatocyte growth factor production; occurs in hepatic stellate cell) PMID:28358369; IDA (has input FLT1) PMID:28358369; IDA (has input KDR; occurs in endothelial cell of umbilical vein) PMID:28358369; 20 more
- MIR199B: involved in, IDA (has input LAMC2) PMID:15131085; IEA
- MIR19A: involved in, IDA (has input SOCS1) PMID:18728182; IDA (has input NEUROD1; has input MECP2; has input NBEA; has input NPTX1) PMID:21067317; IDA (has input TNF) PMID:21271217; IMP (has input TLR2) PMID:22105995; 9 more
- MIR19B1: involved in, IDA (has input SOCS1) PMID:18728182; IDA (occurs in endothelial cell of umbilical vein; has input CCND1; occurs in endothelial cell of umbilical vein; has input FGFR2) PMID:22197821; IDA (has input GJA1) PMID:23271053; IDA (has input F3; occurs in endothelial cell of vascular tree) PMID:24998411; 3 more
- MIR200A: involved in, IDA (has input THBS1; occurs in endothelial cell of umbilical vein) PMID:21698760; IGI with RNAcentral:URS000003E1A9_10090 (has input PTEN) PMID:28008308; IEA
- MIR200B: involved in, IMP (has input PTPN12) PMID:16762633; IDA (has input ETS1; occurs in microvascular endothelial cell; negatively regulates blood vessel endothelial cell migration; negatively regulates angiogenesis) PMID:21081489; IDA (has input GATA2; occurs in microvascular endothelial cell; occurs in dermis; causally upstream of negative regulation of vascular wound healing) PMID:22499991; IDA (has input KDR; occurs in microvascular endothelial cell; occurs in dermis; causally upstream of negative regulation of vascular wound healing) PMID:22499991; 4 more
- MIR200C: involved in, IDA (has input ZEB1; positively regulates endothelial cell differentiation) PMID:23765923; IDA (has input KDR; has output KDR; causally upstream of negative regulation of vascular endothelial growth factor receptor signaling pathway; causally upstream of negative regulation of cell migration involved in sprouting angiogenesis; occurs in endothelial cell of umbilical vein) PMID:24205206; IDA (has input IL6; has input CXCL8; has input CCL5) PMID:27529418; IDA (has input PTEN) PMID:28008308; 5 more
- MIR202: involved in, IDA (has input TGFBR1; part of negative regulation of epithelial to mesenchymal transition; has input TGFBR2; part of negative regulation of epithelial to mesenchymal transition) PMID:28373289
- MIR203A: involved in, IDA (has input TJP2; occurs in intestinal epithelial cell) PMID:22101077; IDA (has input SOCS6; occurs in keratinocyte; has input SOCS3; has input TNF; occurs in keratinocyte) PMID:22917968; IDA (has input CXCL8; part of negative regulation of interleukin-8 production; causally upstream of negative regulation of interleukin-8 production; occurs in keratinocyte) PMID:23608026; IDA (has input CXCL8; part of negative regulation of interleukin-8 production; causally upstream of negative regulation of interleukin-8 production) PMID:26304234; 2 more
- MIR204: involved in, IDA (occurs in embryonic stem cell; has input CTNNBIP1) PMID:22736612; IDA (has input EPHB2; part of negative regulation of cell migration; has input SOX4) PMID:23204229; IDA (has input MMP9; negatively regulates cell migration; has input BCL2; negatively regulates cell population proliferation; has input BCL2) PMID:28280358; IDA (has input ANGPT1; occurs in blood vessel endothelial cell) PMID:28901393; 1 more
- MIR205: involved in, IDA (has input IL1B) PMID:29548280; HDA (has input VEGFA; part of negative regulation of vascular endothelial growth factor production) PMID:18320040; IDA (has input LAMC1) PMID:22578566; IDA (has input E2F1) PMID:22578566; 5 more
- MIR206: involved in, IDA (has input MET) PMID:20388878; IDA (has input NR1H3; occurs in epithelial cell; occurs in liver; causally upstream of negative regulation of cholesterol efflux) PMID:24603323; IDA (has input GJA1) PMID:26125274; IDA (has input PIK3C2A; occurs in adult endothelial progenitor cell; negatively regulates cell migration involved in sprouting angiogenesis) PMID:26175229; 4 more
- MIR208A: involved in, IDA (has input MED13; has input MSTN) PMID:19726871; IDA (has input SOX6; regulates cell population proliferation) PMID:25023649; IDA (has input ARID2; regulates cell population proliferation; regulates cell migration) PMID:26169693; IDA (has input CACNB2; occurs in regular atrial cardiac myocyte; causally upstream of negative regulation of calcium ion import across plasma membrane) PMID:27545043; 2 more
- MIR208B: involved in, IDA (has input MED13; has input MSTN) PMID:19726871; IDA (has input CDKN1A) PMID:20190813; IDA (has input CACNB2; occurs in regular atrial cardiac myocyte; causally upstream of negative regulation of calcium ion import across plasma membrane) PMID:27545043; IDA (has input CACNA1C; occurs in regular atrial cardiac myocyte; causally upstream of negative regulation of calcium ion import across plasma membrane) PMID:27545043; 1 more
- MIR20A: involved in, IDA (has input VEGFA) PMID:17205120; HDA (has input VEGFA; part of negative regulation of vascular endothelial growth factor production) PMID:18320040; IDA (has input CDKN1A) PMID:20190813; IDA (has input STAT3) PMID:20583868; 18 more
- MIR20B: involved in, IDA (has input VEGFA) PMID:17205120; HDA (has input VEGFA; part of negative regulation of vascular endothelial growth factor production) PMID:18320040; IDA (has input CDKN1A) PMID:20190813; IDA (has input PPARG) PMID:21042576; 6 more
- MIR21: involved in, IDA (has input MAT2A; has input MAT2B) PMID:24098708; IDA (has input TLR3; occurs in aortic endothelial cell) PMID:25327529; IDA (has input BCL2; occurs in aortic endothelial cell) PMID:25327529; IDA (has input IL1R1; occurs in aortic endothelial cell) PMID:25327529; 67 more
- MIR210: involved in, IDA (has input NPTX1; has input EFNA3) PMID:18539147; IDA (has input RAD52) PMID:19141645; IDA (has input CASP8AP2) PMID:19721136; IDA (has input HOXA1; has input HOXA9; has input FGFRL1) PMID:19782034; 10 more

Identifier: GO:0035195
Synonyms: gene silencing by microRNA; gene silencing by miRNA; microRNA-mediated gene silencing
Parent terms: is a regulatory ncRNA-mediated post-transcriptional gene silencing
Child terms with annotated genes: miRNA-mediated gene silencing by inhibition of translation (99); miRNA-mediated gene silencing by mRNA destabilization (102); pre-miRNA export from nucleus (2)
